Organism: Arabidopsis thaliana
Source: Gene Ontology annotations
Aspect: cellular component
Evidence codes: IBA biological aspect of ancestor; IEA electronic annotation; ISS sequence or structural similarity

Genes annotated directly (2):
- PBC1 (proteasome beta subunit C1): part of, IEA; ISS; IBA
- PBC2 (20S proteasome beta subunit C2): part of, IEA; ISS; IBA

Genes annotated directly: part of, ISS; IBA (9):
PBD2, PBG1, AT3G26340, PBE1, PBD1, PBA1, PBF1, PBB2, PBB1

GO term: proteasome core complex, beta-subunit complex
The proteasome core subcomplex that constitutes the two inner rings of the proteasome core complex. An example of this component is found in Mus musculus.
Identifier: GO:0019774
Parent terms: is a protein-containing complex; part of intracellular anatomical structure; part of proteasome core complex
